Amyotrophic lateral sclerosis type 3
Homo sapiens, Enrichr library Jensen DISEASES

Set type: genes associated with a disease
Resource: http://diseases.jensenlab.org/

Genes (15):
RFX2 BCR PLEKHB1 PGA3 IK EPHA6 CSH1 SSR1 SERTAD3 PIGQ PGA4 DUSP11 PGA5 TBCD PLB1
